Organism: Homo sapiens
Source: Orphanet rare diseases and associated genes

Associated genes (1):
- AFG3L2 (AFG3 like matrix AAA peptidase subunit 2): disease-causing germline mutation(s)

Disease: Spinocerebellar ataxia type 28
Spinocerebellar ataxia type 28 (SCA28) is a very rare subtype of type I autosomal dominant cerebellar ataxia (ADCA type I). It is characterized by juvenile onset, slowly progressive cerebellar ataxia due to Purkinje cell degeneration.
Identifier: ORPHA:101109
Parent terms: is a Mitochondrial disorder due to a defect in mitochondrial protein synthesis; is a Neurometabolic disease; is a Autosomal dominant cerebellar ataxia type I
